# Grm2

Organism: Mus musculus
Source: miEAA, miRTarBase mature

microRNAs (2):
- mmu-miR-743a-3p
- mmu-miR-743b-3p
